GO term: acetyl-CoA metabolic process
Species: Candida albicans SC5314
Database: Gene Ontology annotations
Description: The chemical reactions and pathways involving acetyl-CoA, a derivative of coenzyme A in which the sulfhydryl group is acetylated; it is a metabolite derived from several pathways (e.g. glycolysis, fatty acid oxidation, amino-acid catabolism) and is further metabolized by the tricarboxylic acid cycle. It is a key intermediate in lipid and terpenoid biosynthesis.
Identifier: GO:0006084
Synonyms: acetyl coenzyme A metabolic process; acetyl coenzyme A metabolism; acetyl-CoA metabolism
Parent terms: is a acyl-CoA metabolic process
Child terms with annotated genes: acetyl-CoA biosynthetic process (7); isopentenyl diphosphate biosynthetic process, mevalonate pathway (4)
Aspect: biological process
Evidence codes: IBA biological aspect of ancestor; IEA electronic annotation; IMP mutant phenotype; ISS sequence or structural similarity

Genes annotated directly (4):
- CAT2 (carnitine O-acetyltransferase): acts upstream of or within, IMP PMID:18281597; IMP PMID:20522553; ISS PMID:15219562
- CTN1 (carnitine O-acetyltransferase): acts upstream of or within, ISS PMID:15219562
- CTN3 (carnitine O-acetyltransferase): acts upstream of or within, ISS PMID:15219562; ISS PMID:12794933
- ERG13 (hydroxymethylglutaryl-CoA synthase): acts upstream of or within, IEA | involved in, IBA

Further genes annotated to more specific terms (11):
- PDA1 (pyruvate dehydrogenase (acetyl-transferring) subunit E1 alpha)
- PDX1 (Pdx1p)
- ACS2 (acetate--CoA ligase)
- ACS1 (acetate--CoA ligase 1)
- ERG8 (phosphomevalonate kinase)
- PDB1 (pyruvate dehydrogenase (acetyl-transferring) subunit E1 beta)
- MVD (diphosphomevalonate decarboxylase)
- HMG1 (hydroxymethylglutaryl-CoA reductase (NADPH))
- LAT1 (dihydrolipoyllysine-residue acetyltransferase)
- CAALFM_C305760WA (phosphopantothenate--cysteine ligase)
- ERG12 (mevalonate kinase)
